Organism: Caenorhabditis elegans
Source: WormEnrichr library Anatomic Associations WormBase 2018
Set type: genes associated with an anatomical structure

Genes (16):
- bus-1 (Acyltransferase)
- cdh-3 (Cadherin-3)
- daf-6 (SSD domain-containing protein)
- dpy-23 (AP-2 complex subunit mu)
- egl-20 (Protein Wnt)
- egl-5 (Homeobox protein egl-5)
- hst-3.1 (Sulfotransferase domain-containing protein)
- lin-29 (C2H2-type domain-containing protein;Zinc finger transcription factor lin-29)
- lin-3 (EGF-like domain-containing protein;Protein lin-3)
- lin-48 (Transcription factor ovo-like homolog lin-48)
- mab-23 (DM domain-containing protein mab-23)
- mpk-1 (Mitogen-activated protein kinase mpk-1)
- peb-1 (FLYWCH-type zinc finger-containing protein peb-1)
- pnc-1 (nicotinamidase)
- sem-4 (Spalt-like protein sem-4)
- sox-2 (HMG box domain-containing protein;Transcription factor sox-2)

Set: U cell(WBbt:0004942)
